Life stage: 539 min post first-cleavage Ce
Species: Caenorhabditis elegans
Database: WormBase development annotations
Description: The time period encompassing the 539th minute post first cleavage at 20 Centigrade with respect to Sulston's lineage tree.
Identifier: WBls:0000650
Parent terms: is a occurrent; is a C. elegans life stage occurring during 3-fold embryo; part of 3-fold embryo Ce

Genes expressed at this stage: WBPaper00040986 (56):
- alr-1 (Homeobox ARX homolog alr-1)
- ama-1 (DNA-directed RNA polymerase II subunit RPB1)
- attf-4 (AT hook-containing protein attf-4)
- C25D7.10 (TPT domain-containing protein)
- C50F7.5 (Basic proline-rich protein)
- cdc-5L (Cell division cycle 5-like protein)
- ceh-16 (Homeobox protein engrailed-like ceh-16)
- ceh-21 (Homeobox protein ceh-21)
- ceh-41 (Homeobox domain-containing protein)
- ceh-43 (Homeobox domain-containing protein;Homeobox protein ceh-43)
- ceh-6 (Homeobox protein ceh-6)
- cep-1 (Transcription factor cep-1)
- cnd-1 (Neurogenic differentiation factor 1)
- dhhc-10 (Palmitoyltransferase)
- die-1 (C2H2-type domain-containing protein)
- dsl-1 (Delta-like protein dsl-1)
- egl-27 (Egg-laying defective protein 27;GATA-type domain-containing protein)
- egl-5 (Homeobox protein egl-5)
- elt-1 (GATA-type domain-containing protein;Transcription factor elt-1)
- elt-6 (Transcription factor elt-6)
- eor-1 (C2H2-type domain-containing protein;Zinc finger protein)
- F21D5.9 (C2H2-type domain-containing protein)
- fkh-4 (Forkhead box protein fkh-4)
- gadr-1 (pseudo)
- ges-1 (Gut esterase 1)
- glp-1 (glp-1/Notch intracellular domain)
- lin-26 (Transcription factor lin-26)
- lin-39 (Homeobox protein lin-39)
- lsy-27 (Zinc finger protein lsy-27)
- mab-5 (Homeobox protein mab-5)
- madf-10 (MADF domain-containing protein)
- mnm-2 (Zinc finger protein mnm-2)
- moe-3 (CCCH-type zinc finger protein moe-3)
- myrf-2 (Myelin regulatory factor homolog 2, N-terminal)
- nfyb-1 (Nuclear transcription factor Y subunit nfyb-1)
- nhr-171 (Nuclear receptor domain-containing protein)
- nhr-23 (Nuclear hormone receptor family member nhr-23)
- nhr-25 (Nuclear hormone receptor family member nhr-25)
- nhr-49 (NR LBD domain-containing protein;Nuclear hormone receptor family member nhr-49)
- nhr-68 (NR LBD domain-containing protein;Nuclear hormone receptor family member nhr-68)
- nhr-69 (Nuclear hormone receptor family member nhr-69)
- pal-1 (Homeobox protein pal-1)
- pgp-3 (Multidrug resistance protein pgp-3)
- pha-4 (Defective pharyngeal development protein 4)
- R144.3 (C2H2-type domain-containing protein)
- rad-54.L2 (Helicase ARIP4;Helicase ATP-binding domain-containing protein)
- rbm-26 (C3H1-type domain-containing protein;RRM domain-containing protein)
- saeg-2 (Suppressor of activated egl-4 protein 2)
- sdz-28 (BTB domain-containing protein)
- sup-37 (C2H2-type domain-containing protein)
- swsn-7 (ARID domain-containing protein;SWI/SNF chromatin remodeling complex subunit swsn-7)
- tbx-8 (T-box transcription factor tbx-8)
- tps-2 (Alpha,alpha-trehalose-phosphate synthase;Trehalose-6-phosphate phosphatase C-terminal domain-containing protein)
- ttx-3 (LIM/homeobox protein ttx-3)
- unc-130 (Forkhead box protein unc-130)
- zip-8 (bZIP transcription factor 8)
